microRNA set: QTRT1
Species: Homo sapiens
Database: miEAA, miRTarBase mature

microRNAs (8):
- hsa-miR-3667-3p
- hsa-miR-92a-3p
- hsa-miR-6756-3p
- hsa-miR-6734-3p
- hsa-miR-6792-3p
- hsa-miR-4691-5p
- hsa-miR-6868-3p
- hsa-miR-6749-3p
